Organism: Mus musculus
Source: Mouse Genome Informatics, Mammalian Phenotype annotations of single-gene genotypes

Genes whose perturbation gives this phenotype (11):
- Cd38 (CD38 antigen): Cd38<em1(IMPC)Ccpcz>/Cd38<em1(IMPC)Ccpcz>
- Cog6 (component of oligomeric golgi complex 6): Cog6<tm1a(EUCOMM)Wtsi>/Cog6<tm1a(EUCOMM)Wtsi>
- Dph6 (diphthamine biosynthesis 6): Dph6<tm1a(KOMP)Wtsi>/Dph6<tm1a(KOMP)Wtsi>
- Gda (guanine deaminase): Gda<tm1a(KOMP)Wtsi>/Gda<tm1a(KOMP)Wtsi>
- Gmds (GDP-mannose 4, 6-dehydratase): Gmds<tm1a(KOMP)Wtsi>/Gmds<tm1a(KOMP)Wtsi>
- Hbs1l (Hbs1-like (S. cerevisiae)): Hbs1l<tm1a(KOMP)Wtsi>/Hbs1l<tm1a(KOMP)Wtsi>
- Krtap8-1 (keratin associated protein 8-1): Krtap8-1<em1(IMPC)Ccpcz>/Krtap8-1<em1(IMPC)Ccpcz>
- Ppp3cb (protein phosphatase 3, catalytic subunit, beta isoform): Ppp3cb<em1(IMPC)Ccpcz>/Ppp3cb<em1(IMPC)Ccpcz>
- Sik3 (SIK family kinase 3): Sik3<tm1a(EUCOMM)Hmgu>/Sik3<tm1a(EUCOMM)Hmgu>
- Tmem126a (transmembrane protein 126A): Tmem126a<tm1a(EUCOMM)Wtsi>/Tmem126a<tm1a(EUCOMM)Wtsi>
- Vps13a (vacuolar protein sorting 13A): Vps13a<tm1b(EUCOMM)Wtsi>/Vps13a<tm1b(EUCOMM)Wtsi>

Further genes annotated to more specific terms (20):
- Arid5a (AT-rich interaction domain 5A)
- Batf (basic leucine zipper transcription factor, ATF-like)
- Bcl6 (B cell leukemia/lymphoma 6)
- Cd274 (CD274 antigen)
- Cd5 (CD5 antigen)
- Chi3l1 (chitinase 3 like 1)
- Ebi3 (Epstein-Barr virus induced gene 3)
- Il13 (interleukin 13)
- Il25 (interleukin 25)
- Il4ra (interleukin 4 receptor, alpha)
- Itfg2 (integrin alpha FG-GAP repeat containing 2)
- Mir155 (microRNA 155)
- Nfatc2ip (nuclear factor of activated T cells, cytoplasmic, calcineurin dependent 2 interacting protein)
- Nkg7 (natural killer cell group 7 sequence)
- Siglech (sialic acid binding Ig-like lectin H)
- Slc1a5 (solute carrier family 1 (neutral amino acid transporter), member 5)
- Stat6 (signal transducer and activator of transcription 6)
- Tbx21 (T-box 21)
- Tnfsf15 (tumor necrosis factor (ligand) superfamily, member 15)
- Zranb1 (zinc finger, RAN-binding domain containing 1)

Phenotype: decreased T-helper cell number
reduction in the number of an effector T cell that provides help in the form of secreted cytokines to other immune cells
Identifier: MP:0013764
Synonyms: decreased helper T cell number; decreased helper T lymphocyte number; decreased helper T-cell number; decreased helper T-lymphocyte number
Parent terms: is a decreased T cell number; is a abnormal T-helper cell number
Child terms with annotated genes: decreased T helper 1 cell number (5); decreased T-helper 2 cell number (7); decreased T follicular helper cell number (4); decreased T-helper 17 cell number (8)
